Organism: Homo sapiens
Source: Enrichr library GO Biological Process 2026
Set type: genes annotated to a Gene Ontology biological process
Resource: http://www.geneontology.org/

Genes (18):
IVL, SPRR1A, TGM3, DSP, EPB42, SPRR1B, TGM7, CSTA, TGM4, LORICRIN, TGM5, TGM6, COL3A1, F13A1, TGM2, ANXA1, EVPL, TGM1

Gene set: Peptide Cross-Linking (GO:0018149)
